Organism: Homo sapiens
Source: Harmonizome dataset GeneRIF Biological Term Annotations
Set type: biological term
Association: gene-biological term associations from literature-supported statements describing functions of genes
Measurement: association by literature curation

Genes (78):
COL1A1, KISS1R, CXCL8, HTT, CLEC7A, MAP3K4, HLA-E, ANGPT1, AR, BCL2, ITGA2, CXCR4, KIT, GLA, RECQL4, KCNK4, VHL, IFNG, KMT2D, CYP2C9, MAP3K1, MAPK14, ARHGEF25, LOX, SOCS3,
PTMA, CXCR2, CRP, H2AX, SRRT, TLR4, TLR2, PROCR, SDHB, GSTM1, IL27, CYP2C19, IL2, ITGB1, VKORC1, HIF1A, SCNN1D, MMP9, MAP2K3, TGFB1, THBD, CYP2C8, ACTN4, DCN, IGF1,
ESR2, ACKR3, SOX2, ELN, ESRRA, MAPT, ATF4, IL6, MAPK8, TP63, SPP1, PFKM, HP, SLC4A4, ARG1, VWF, IGF1R, TXN, ANGPT2, DTNBP1, HMGB1, EGLN2, CSNK2A1, IL2RA, PSMB9,
MTR, TXN2, TP53

Gene list: opposed
